# Tremor hereditary essential 1

Organism: Homo sapiens
Source: Enrichr library Rare Diseases AutoRIF Gene Lists
Set type: genes associated with a disease
Resource: https://amp.pharm.mssm.edu/geneshot/

Genes (27):
ATN1 ATP7A ATP7B ATXN1 ATXN10 ATXN2 ATXN3 ATXN7 CACNA1A CCS CIZ1 DRD3 HFE HMOX1 HS1BP3 LINGO1 LINGO2 LRRK2 PANK2 PGC PPP2R2B PRKN PRRT2 SNCA SUMO1
TBP TFR2
